Organism: Drosophila melanogaster
Source: Alliance of Genome Resources curated wild-type expression

Genes expressed here (24):
- alphaTub84D (alpha-Tubulin at 84D): (embryonic stage, protein expression) PMID:1426627
- amd (alpha methyl dopa-resistant): (embryonic stage 16, RNA in situ) PMID:7729591; (embryonic stage 14, RNA in situ) PMID:7729591; 5 more
- beta-Spec (beta Spectrin): (embryonic stage 15, immunohistochemistry) PMID:7925008; (embryonic stage 16, immunohistochemistry) PMID:7925008
- dmGlut (Dietary and metabolic glutamate transporter): (embryonic stage, in situ reporter)
- dpp (decapentaplegic): (embryonic stage 14, RNA in situ) PMID:1983114; (embryonic stage 17, in situ reporter) PMID:16423512
- dsx-c73A (doublesex cognate 73A): (embryonic stage 15, immunohistochemistry) PMID:18351665; (embryonic stage 15, RNA in situ) PMID:18351665; 4 more
- Gfat1 (Glutamine:fructose-6-phosphate aminotransferase 1): (embryonic stage 17, RNA in situ) PMID:11716769; (embryonic stage 16, RNA in situ) PMID:11716769
- Gfrl (Glial cell line-derived neurotrophic family receptor-like): (embryonic stage 17, in situ reporter) PMID:26053861; (embryonic stage 16, in situ reporter) PMID:26053861; 1 more
- Gsc (Goosecoid): (larval stage, in situ reporter) PMID:26053861
- hh (hedgehog): (embryonic stage, RNA in situ) PMID:1340474; (embryonic stage, RNA in situ) PMID:1280560
- ImpL2 (Ecdysone-inducible gene L2): (embryonic stage 16, RNA in situ) PMID:8306886; (embryonic stage 15, RNA in situ) PMID:8306886
- Kdm2 (Lysine demethylase 2): (third instar larval stage, in situ reporter) PMID:9405303
- ko (knockout): (embryonic stage 17, RNA in situ) PMID:9311990; (embryonic stage 15, RNA in situ) PMID:9311990; 1 more
- l(3)E8-3-54 (lethal (3) E8-3-54): (embryonic stage 16, in situ reporter) PMID:28305845; (embryonic stage 15, in situ reporter) PMID:28305845; 1 more
- mam (mastermind): (embryonic stage 15, immunohistochemistry) PMID:8725234; (embryonic stage 14, immunohistochemistry) PMID:8725234
- mthl1 (methuselah-like 1): (embryonic stage 16, RNA in situ) PMID:22711569
- Nrx-IV (Neurexin IV): (embryonic stage 15, RNA in situ) PMID:8978610; (dorsal closure stage, RNA in situ) PMID:8978610; 6 more
- Pgant3 (Polypeptide N-Acetylgalactosaminyltransferase 3): (embryonic stage 14, RNA in situ) PMID:16251381; (embryonic stage 17, RNA in situ) PMID:16251381; 2 more
- Poxm (Pox meso): (embryonic stage 16, immunohistochemistry) PMID:17942482; (embryonic stage 17, immunohistochemistry) PMID:17942482; 6 more
- sas (stranded at second): (embryonic stage 15, RNA in situ) PMID:1339334; (embryonic stage 16, RNA in situ) PMID:1339334
- Shark (SH2 ankyrin repeat kinase): (embryonic stage, immunohistochemistry) PMID:7892198
- Slh (SLY-1 homologous): (embryonic stage 15, RNA in situ) PMID:8675012; (embryonic stage 16, RNA in situ) PMID:8675012; 2 more
- Thor (thor): (larval stage, in situ reporter) PMID:8725239
- y (yellow): (embryonic stage 17, RNA in situ) PMID:2550760

Structure: embryonic/larval esophagus
Region of the embryonic/larval foregut posterior to the pharynx and anterior to the proventriculus. It has an approximately uniform diameter and is much narrower than the pharynx.
Identifier: FBbt:00001870
Synonyms: larval esophagus; larval oesophagus
Parent terms: is a esophagus; part of embryonic/larval foregut
